# NB13

Organism: Homo sapiens
Source: Enrichr library DepMap CRISPR GeneDependency CellLines 2023
Set type: genes whose CRISPR knockout reduces the fitness of a cancer cell line
Resource: https://depmap.org/

Genes (692):
CRYGD, TTC22, MRPS15, RPL36A, QSOX2, NDUFS1, HK2, RPL15, FARS2, DENND5A, COX6C, LCE2C, DNAAF5, NDE1, SCYL1, PIM1, C2orf68, CABP4, NDUFS7, WDR4, PMVK, TMEM178A, RTTN, AMBRA1, MKRN1,
RNF168, ELOA, LACTB, CUL2, EML3, PCED1B, KLF16, ABHD15, KLHL11, PCBD2, SCRT1, HSP90AA1, NDUFS3, RILP, TIGD5, MRPL22, NDUFV2, PRPF39, CCDC6, UBA6, PSPC1, HOXB7, ERCC6L, HNRNPA1, TIMMDC1,
EPHA2, WARS2, GDPD5, TSGA10, H2AC7, RPE65, SRCIN1, MRPS2, INTS4, SPCS1, POLG, CA5A, NOL3, FURIN, PKD2, HSPB9, ATP5PO, ZNF593, EARS2, HSPA6, MIXL1, B3GNT4, MIPEP, PGAP6, AURKAIP1,
EIF3L, ASCL1, NADK, MEAF6, SFMBT1, FLII, ASB6, NUDT16L1, H1-8, CLK3, CHTF18, CCNC, MRPL46, RPS10, PTBP1, PRCC, HOXA6, CEACAM6, MPV17L2, TMEM102, ACOX2, SCARF1, AASDHPPT, BTAF1, MYB,
TUBB4B, AP1G2, DUSP14, CITED4, SUMO2, ZFR, CHD8, PPM1D, CTXN1, BAZ1B, WDR6, MBTD1, COASY, ZFP36L2, CARS2, SSH1, NOA1, MCAT, ARMC10, GATC, STAT5A, COL7A1, MATN1, PDXP, TRMT61A,
FAF2, TSLIG3B, WDR36, ATXN2, MRPS35, NDUFB1, ABHD11, ABHD17C, H2BC26, PHACTR4, DDX28, SEMA3F, MYO1H, ELAVL1, NDUFA2, NPHS1, CEP55, AVPR1A, COX5B, RPSA, SLC16A5, UNG, NDUFAF3, NFKBIE, SRD5A3,
GLMN, FASTKD4, SGPP1, KLHDC8A, MED13L, INSRR, ZFHX3, RPUSD4, CEPT1, MRPS28, LGALS9, COQ2, CAPN12, ADAM11, KIF18B, MIB2, MRPL14, RRN3, MRPL47, ATP23, CIT, MTFMT, LCN15, CNTNAP1, SPECC1L,
CENPX, NDUFS2, MTO1, HAPLN2, H3C11, CPNE5, SLC4A5, FOXL2, DUXA, SPICE1, NES, MAST3, HOXD13, CD164, AQP12B, SCRN2, NPBWR2, COX11, NAA38, LIG3, PCDHGA10, SLC35A1, PRMT2, NOSIP, LIMD2,
ADPGK, COXFA4, RSPH9, RPL21, HEXIM1, NDUFA6, PSMF1, MTIF2, MCMBP, USE1, BAP1, NUDT17, MTMR1, BLTP2, CNOT11, DCPS, CNOT2, PRUNE1, CCDC144A, ANKRD34A, RPIA, HOXC9, ATP5MG, HIGD2A, FAM50A,
SEPSECS, RCC1L, PTCD1, RAP2A, ASH2L, TRIM46, MRPL51, CERS2, PCNX3, CARM1, NGFR, RPS6KA2, COA7, GPI, TAFAZZIN, GLRX5, BNIPL, RANBP9, KATNB1, DIRAS3, LIAS, DNAJC6, STEEP1, PTK2, COA3,
CDH3, NPC1L1, FMNL1, HES7, KCNJ14, ZC3H4, C22orf39, TRIM47, WHAMM, BORCS8, EPOP, UBE2D1, SLC30A9, PEX6, P3H4, AIFM1, MYOD1, CHRNE, ATP13A1, PCDHGC3, POGZ, CAMSAP3, PRRC2A, LIPE, AGAP2,
SNRPD3, RABIF, WDR70, PDSS2, RPL13A, TBX3, MRPL12, TRNAU1AP, XYLT2, EXOC8, IGDCC4, EIF3K, ARF6, IRS2, LSM14A, ANKRD34B, ACAD9, RSAD1, COA6, YWHAZ, RILPL2, MBTPS2, LMNA, IBA57, WNK4,
NDUFC1, RTN4IP1, TMEM185B, LCE1F, VPS53, UBE3D, MAF, TWNK, ERAL1, C8orf33, ANTXRL, EEF1AKMT3, SAP130, MRPS30, NCOA4, PYM1, ATP5ME, MRPL23, PCGF1, ATP5PF, DPH1, EP300, NPHP4, SRSF9, SHCBP1L,
KRT31, HIC2, TAF6L, IGF1R, SINHCAF, MRPS25, RPP25L, ORMDL2, PKP4, UMPS, NFE2L3, CDK6, ACVR2B, CYTH3, ARHGEF5, ZAR1L, KIF1A, ZC3H3, CAND1, ATAD2, MRPS31, RPL23A, SLC25A41, CYB561D1, PCDHB1,
EXOC2, PHOX2A, EEF1A1, EPCAM, DUSP22, SP2, DLST, SDK2, DNM3, NSUN4, NDUFA8, HOXC13, SDHA, METTL15, RNASEH2C, STIP1, MRE11, CDC42SE1, CPAP, MED10, MAP2K7, CDIN1, ANTKMT, ARLN, FBXO9,
VWCE, AKIRIN1, ZFC3H1, ARID1A, NFATC2IP, PC, MYBPH, GCN1, C1QTNF4, WDR83OS, DPH2, FANCI, UBC, TSC22D2, CCDC117, CAPNS1, YEATS2, MRPL3, NDUFAF4, SACK1D, TAF13, SETD2, PDCD6IP, MRPL58, ISCA1,
SOS1, PCK2, RHOF, SETD1B, CAD, GTPBP3, CDC25A, TNNT2, COMTD1, SMG1, H4C7, EPM2AIP1, RPL35A, SLC39A10, MAPKAPK5, UBE2Z, NPM1, WDR48, NECTIN4, CBLN4, WRAP73, CEP350, GNL1, TSLIG2, H4C16,
COX18, EXTL3, ARMC5, NR2C2AP, SDHAF1, SLC2A1, UBR5, PDZD4, DMRTA2, COA5, ATP1B3, H1-2, MRPL2, CYP27B1, PPP1R3E, CYFIP1, MYCN, ARID2, H3-3B, FASN, TXNRD1, CD5L, MRPL20, PPCS, ATXN7L3,
ACACA, HPD, NDUFA13, BCS1L, SCO2, DNLZ, FOXA1, MPHOSPH8, DHODH, NDUFB11, GTPBP8, H4C4, CACNA2D1, IL17D, RCSD1, TOMM70, FTCD, MRPS18B, AKAP8L, CADM4, ZNF217, OXSM, NDUFB5, H3C6, ZMYND8,
TESK1, FCGR1A, ERICH6, DHCR24, HELZ2, ZFAND3, SMG8, COMP, IPPK, RPL6, SUCLA2, RPRD2, HOXC11, CENPV, POLG2, ZDHHC18, FOXM1, AARS2, IDH3A, RPL7L1, RHBDF1, FBXO17, MESP2, UBE2O, ZNRD2,
INTS10, CORO6, SLC18A3, ATAD5, EMX2, ITPK1, SP9, ASCL2, CDH24, KIF1C, SCN5A, ADAMTS17, PSTK, KRT8, CPOX, LRRC17, FSCN2, SLC25A28, ASIC1, UQCC3, TRIM9, UNC50, ITPR3, GATAD2A, CLSTN3,
VPS4A, HAPLN4, PPM1N, AGPAT1, PRCP, FERMT2, KCNJ9, DBX2, DPM2, PCDH10, SDHB, PURB, ATP10A, HNRNPA2B1, ADORA1, NUPR2, FKBP10, SCAF1, ERBB3, HOXD12, DPH6, ZNF687, THEM5, TTC9B, SOX30,
GADD45GIP1, SPAG5, LIG1, EEFSEC, KIFBP, MRPL24, LCE3C, PGLS, CNNM3, VPS45, MRPS27, SLC4A1AP, KRTAP10-9, XRCC2, SSBP3, DOLK, FIS1, ARNT2, SPRR1B, MRPL17, SLX4, SHB, HSF1, GALNT10, SDHAF2,
UQCRQ, DDX1, NUAK2, COX6B1, KMT2B, MDM2, NDUFB2, YJEFN3, MRPL28, TKT, CANT1, GFM1, PYURF, SLC25A29, GET4, TSFM, ADD2, INHBE, HAPSTR1, MRPS26, PCM1, VEZF1, RMI2, TNNI1, REXO2,
VASP, DIP2B, SMARCA4, LTB4R, PRDM10, NDUFB4, DDN, RASSF5, VANGL2, ARMC6, PPP6R3, FAM120A, PPP5C, MRPL40, HAP1, LRP4, TIGD2, CXXC1, TRIM72, PRDM1, NDUFAF5, ARRB1, HAND2, TAMALIN, EHMT2,
CDK5R2, IL12RB1, INS, KCNC4, TK1, TCERG1, DUSP12, PDK2, RBM10, FAAP20, VWA5B2, RPS2, POLR2M, IREB2, POLE4, CHKA, NISCH, MRPL9, SEPHS2, SCYL3, LDB1, EFNA3, TOR4A, NEK8, CEP97,
VPS54, INTS15, RNF123, CHTF8, MANF, MED24, REM2, COG4, DPP7, PROB1, CYC1, MEIOC, MYG1, DMAC1, HNRNPA0, PRORP, PEAR1, RCOR2, SIX1, ARL4D, METTL17, UBAP2L, SLC16A1, GDF1, TENT5A,
C10orf95, APC, FAAP24, METTL1, NAF1, RNF223, JUND, SCNM1, SOX11, CCDC87, LIN37, MAST2, CEBPD, DUSP5, MECR, BAG4, NPHP3
